Organism: Homo sapiens
Source: Enrichr library ENCODE and ChEA Consensus TFs from ChIP-X
Set type: target genes near binding peaks of a transcription factor in ChIP experiments

Genes (234):
H2AC21, H2AC8, TUBA1C, LRPAP1, RPS27, CEP95, HNRNPA1, SNORA16A, ODC1, SNORA61, RPL10A, GADD45A, H2BC7, KCNK5, RPL39, MEPCE, H3C2, JUNB, TENT5C, HERPUD1, PMAIP1, SNORD104, H1-4, EIF1, SDCBP,
SRSF7, KMT2E, RBMX, POLR3D, EEF1A1, EIF4A2, HES6, ZNFX1, DDIT4, FUS, H2AC25, TPI1, RPL13, H1-2, RPS16, RCC1, H2BC26, RNU12, ZCCHC17, MARCKSL1, UQCRC2, TAF4, H2BC12, EHD1, RPLP1,
SNHG12, CSRNP2, SLC7A5, RPL10, RPS9, WDR74, GNAI3, EGR1, H2AZ1, HMGB2, BSG, NUSAP1, FAM53C, TRAF7, NDUFB11, H2AC11, SLC9A1, SCARNA2, H2AC7, NASP, FASN, RPS13, H4C2, SNHG3, NEAT1,
RPL15, MIR191, SNHG9, SNORA64, SNORD12, SNORD61, CTNNB1, LIN7C, SNORD68, VAMP1, UBC, LRSAM1, NDUFAF3, SNORD43, DDIT3, RPL12, H2BC4, STMN1, ZBTB4, KCNQ1OT1, TIMM17A, EEF2, CALM2, PIK3R3, PRDX1,
SNORA70, BUD23, ACTG1, H3-3B, SNHG1, RPL41, EIF5, FOS, RPL3, TOB2, SNHG5, H3C10, PABPC1, CIRBP, GADD45B, DGAT1, H2AX, SESN2, UFL1, H2BC13, SNORA78, AMD1, CBX5, DUSP1, JPT1,
MYLIP, H2AC6, SLC19A2, NXF1, MRPL20, RPS20, ARL6IP1, HSPA8, NDUFAF1, RRM2, NDUFA7, SNORD2, SNHG7, TTI2, SNORA44, GTF2B, ACTB, ELK4, TUBA1B, SNRNP40, OIP5, H2BC11, NUP133, RNU11, DDX5,
NPM1, HSPA5, TUBB4B, GLS, YBX1, SNORA17A, RBM10, SOCS1, BCLAF1, RPS6, PACSIN2, IER5, SRSF2, P4HB, H2BC8, H2AC20, SRSF3, HEXIM1, TUBB2A, LDHA, H2AC4, MAT2A, RPLP0, ZFAND5, TOB1,
ERO1B, GDF15, NUFIP2, CITED2, MFSD11, B2M, ARL15, HSP90AB1, H2AC12, RPS28, CFL1, ID2, ATF4, NKIRAS1, KLF6, DNAJC30, RPS2, ZC3H10, MIR425, TNFSF9, GAS5, UAP1, DDX3X, CALM1, INTS6,
FTL, HNRNPAB, SNHG6, POLDIP3, STT3B, H3C4, PNP, CYCS, THAP7, GAPDH, SNORA3A, DALRD3, SLC20A1, CALR, TRIM25, ZCWPW1, H4C3, SLC16A1, RPL27A, ZC3H12A, MALAT1, POLR2A, SLC1A5, H2BC17, H2AC13,
ITPR1, LZTR1, TFRC, BAIAP2, BTG1, H2BC21, EIF4G2, RPSA, GLUL

Gene list: NELFE_ENCODE
